GO term: negative regulation of peptide secretion
Species: Homo sapiens
Database: Gene Ontology annotations
Description: Any process that stops, prevents, or reduces the frequency, rate, or extent of peptide secretion.
Identifier: GO:0002792
Synonyms: down regulation of peptide secretion; down-regulation of peptide secretion; downregulation of peptide secretion
Parent terms: is a regulation of peptide secretion; is a negative regulation of secretion
Regulates: negatively regulates peptide secretion
Child terms with annotated genes: negative regulation of peptide hormone secretion (35)
Aspect: biological process
Evidence codes: IDA direct assay; IEA electronic annotation

Genes annotated directly (2):
- CD74 (CD74 molecule): involved in, IDA PMID:19849849
- NPY2R (neuropeptide Y receptor Y2): involved in, IEA

Further genes annotated to more specific terms (35):
FOXO1, LEP, SRRM3, EPHA5, PRKN, KCNJ11, CCN3, CHGA, PSMD9, ADRA2A, DRD2, NMU, ABCC8, KLF7, REST, CARTPT, NPFF, FAM3D, GNAO1, IRS1, INHBB, JAGN1, CRHBP, PIM3, UCP2,
ADRA2C, HADH, SIRT4, GNAZ, MIDN, MTNR1B, KCNB1, BMP8A, FFAR4, PDE8B
